Organism: Homo sapiens
Source: KEA3, PhosD.All library
Content: substrates predicted by PhosD

Predicted substrates (6):
- CTH (cystathionine gamma-lyase)
- FHL3 (four and a half LIM domains 3)
- LPP (LIM domain containing preferred translocation partner in lipoma)
- PLCB3 (phospholipase C beta 3)
- TJP2 (tight junction protein 2)
- ZYX (zyxin)

Kinase: PRKG2 (protein kinase cGMP-dependent 2)
